Neurilemmoma
Homo sapiens, Enrichr library DisGeNET

Set type: genes associated with a disease
Resource: https://www.disgenet.org

Genes (134):
ABCB1 AGAP2 AKT1 AKT2 ANGPT1 ANGPT2 ANGPT4 ANO1 AREG ARHGAP24 ARHGEF7 ATN1 AXL BMP2 BMP3 BMP4 BMP5 BRAF CASP1 CBLL2 CCND1 CD34 CD44 CDKN2A CREB1
CTTN CUX1 CXCL16 CXCR6 CYP2E1 DCX DES DMD EED EGF EGFR ERBB2 ERBB4 EREG ETS1 ETV5 EWSR1 EZR FLT1 FOS GAP43 GAS6 GFAP GLI1 GSTP1
HARS1 HCLS1 HGS HSPA4 HTC2 IGF1 IGF1R IL2RB KHSRP KIT KRAS LATS1 LATS2 LILRB1 LZTR1 MAPK3 MBP MDM2 MIB1 MKI67 MSH4 MSN MTG1 MTOR MUL1
MVD MYOC NES NEU1 NEURL1 NF1 NF2 NFKB1 NGF NRG1 PAK1 PDGFRB PIK3CA PIK3CB PIK3CD PIK3CG PKD1 PMP22 PRKAR1A PRKN PSIP1 PTEN PTK2 RAC1 RASSF1
RDX RET S100A1 S100B SCT SEMA3F SHH SIGLEC7 SMARCB1 SNCA SOX10 SPP1 SRSF5 SST STAT3 STAT5A STAT5B SUZ12 TAFAZZIN TAM TCHP TEK TIE1 TNC TNFRSF1B
TNK2 TP53 TP73 TSC1 TTR TYRO3 VCAN VEGFA WT1
